# NRG1-IT1

Organism: Homo sapiens
Source: miEAA, NPInter mature

microRNAs (4):
hsa-miR-135b-5p, hsa-miR-452-3p, hsa-miR-4676-3p, hsa-miR-892c-3p
